# inner cell mass cell differentiation (GO:0001826)

Organism: Homo sapiens
Source: miEAA, GO Annotations indirect mature

microRNAs (19):
hsa-miR-1305, hsa-miR-141-3p, hsa-miR-205-3p, hsa-miR-21-5p, hsa-miR-29a-3p, hsa-miR-29b-3p, hsa-miR-3065-5p, hsa-miR-30a-5p, hsa-miR-3686, hsa-miR-421, hsa-miR-4263, hsa-miR-454-3p, hsa-miR-4735-5p, hsa-miR-4778-5p, hsa-miR-505-3p, hsa-miR-5571-5p, hsa-miR-576-5p, hsa-miR-7159-5p, hsa-miR-877-5p
